Organism: Homo sapiens
Source: LncTarD

Positively regulated targets (1):
- PPARG (peroxisome proliferator activated receptor gamma): Poststroke depression, cancer progression(+); PMID 31714481

Negatively regulated targets (1):
- MIR146B (microRNA 146b): Type 1 diabetes mellitus, sponge, apoptosis process(+); PMID 33572095

Regulator (lncRNA or gene): lncRNA SRA
